Organism: Homo sapiens
Source: Enrichr library ChEA 2022
Set type: target genes near binding peaks of a transcription factor in ChIP experiments
Resource: https://maayanlab.cloud/chea3/

Genes (945):
LMTK2, STK38L, MRPL45, SHF, TMC5, TBX6, GPRIN2, EML4, ZEB2, SLC1A4, TNPO3, AHCYL1, JAK1, WFDC3, ARHGAP18, UBE2H, AMOTL2, NEK2, WNK2, KL, PMAIP1, PLEKHA8, ESX1, AGFG1, ECH1,
FTO, GRB14, GRIA4, FHL2, ESR1, B4GALT1, NRP1, ZFYVE19, PKN2, ZNF668, VEGFA, SLC26A8, PLS3, STOX1, TACC2, CDK11A, SH3RF1, SPIN4, HEMGN, LIPK, KRT8, MYO10, RAP1GAP, MUSK, MAML1,
MMP28, FSTL1, BCL10, PICALM, KLF4, NAV1, SWAP70, BHLHE41, EFNA5, CC2D1B, ASAP3, GPA33, SUSD1, MYH9, FNDC3B, STAM, TNFRSF21, FABP3, KITLG, CRIM1, TGFBR2, EED, ANXA1, CBR4, TSPAN3,
OTX1, RAB31, MTA3, NRIP1, ADRA1B, ARL4A, YWHAG, SNTB1, SMURF1, PPP1R12B, GDA, NR3C1, FOXK1, SERINC2, ENOX2, TSPAN15, SLC7A6, RGMA, ZMYND11, SYK, FAM9C, SPOCK2, HABP2, PUM2, EHF,
ETFA, CST7, MYLIP, BLVRA, STIM1, STARD13, HSPB1, OR4C46, NR1D2, SHC1, ACSL4, SYPL1, EYA1, PRKD1, ABCA1, MKNK2, HGF, ARHGAP26, CDR2, FAM133B, PLOD2, TMC7, MGAT4A, ITGB1, CBLB,
SOX9, NRP2, SLC25A4, HPDL, VAV3, OSMR, YIPF6, SLC29A3, ANKRD33B, TMEM185B, TCF20, ABRA, UHRF1, CHKA, TGFB3, GRHL2, COTL1, SLC9A3, S100A6, IQGAP3, NLRP1, ARK2C, MPP7, ZNF462, INPP4B,
DENND5B, GNLY, IRS2, RAB15, HEY1, MTMR2, BEGAIN, EFNA1, KLF7, ACAP2, LASP1, RHPN2, SGK1, SIGLEC15, ZBED5, MAP3K8, MPL, POTEA, PLLP, DNAH7, NUFIP1, DNAH5, PADI4, VEGFC, RBBP8,
KSR2, VCAM1, RNF7, PSCA, ATP6V1H, DMRTA2, TMEM139, NCOA7, ACADVL, EEA1, FAP, MYO18A, CAMK2G, CLNK, SPIRE2, RPGRIP1, SNX16, IL7R, ANKRD55, THSD4, GPR87, RAP1GAP2, WWC1, CKS1B, AP1S1,
SRGAP1, TNNI2, KCNJ16, CYP2A6, ZBBX, RASSF8, JARID2, GALNT2, SLC61A1, TAC4, SENP5, SNAP29, SLC44A3, SH2D4B, SARDH, SLC22A23, SPOCK1, NR2E3, GADD45A, ACSL3, GPCPD1, KCMF1, TTLL7, FOXD2, WSB2,
VAC14, CDK6, KCNH7, PDE4DIP, SLC25A42, CSGALNACT1, S1PR4, KANK4, UBR4, OGDHL, EPHA1, KRT20, DNAJB8, TNS3, TXNRD1, TK2, RPS6KC1, PTGER4, SPON1, SMAD3, DENND3, LPP, TIMP3, PI4KB, TM4SF20,
CHMP4C, GPATCH1, PEPD, BMPR1B, SLC16A5, ZNF557, PCTP, USP40, NOB1, PPCDC, CAT, TRIM33, MACROD2, UBE2E3, UBAC2, PTPRS, PAX9, SERPIND1, RWDD2A, ANO1, PTER, TM2D1, PTPRF, AKAP6, LAMB1,
BPGM, MED30, SLC45A1, ROCK2, TOX3, E2F2, SSPN, RND3, EBF2, ZFP36L1, NAF1, DDX11, NR5A2, DCP1A, CBFA2T2, FAM9A, SEMA3A, CETN3, C1GALT1, MED9, RBP2, SLC38A2, ZMIZ2, RPA4, CDK15,
OPTC, PPARGC1B, ELAC2, LHFPL2, EDN2, OGFOD2, POLR2E, PLIN3, RRAS2, POLR3B, CEP78, RNFT1, C5AR1, TNFAIP2, STAMBPL1, WDR89, LYRM1, GCOM1, SPRR4, BCL9L, TOE1, CCNE1, UCHL1, MOSPD1, SASS6,
LTBP3, STAU1, F3, PIM1, RGS3, CHRNA9, SAP30BP, PRSS1, CABLES1, DHX15, XBP1, MRPS18A, NAV3, DEDD2, MMP16, TNFAIP3, CD109, HNRNPL, KCNN4, PHLDA1, DUSP5, TM4SF18, DCN, SH2D4A, PCCB,
CYFIP1, ADRB2, CHD2, KIF20B, ARFGEF2, ZNF507, ADAMTS6, SLC6A4, GNS, NF1, TOMM5, BCAT2, PARL, BCHE, IL6ST, NR1H3, C1QTNF6, LPCAT1, TMEM154, SNX9, ZNF706, TCF7L2, LAMA4, ZNF750, PLIN2,
TOP1, ACSL5, RPL26, CAPN2, TRIB1, OSBPL9, TRIP13, CDH7, TRIT1, CAB39, DAD1, BCL6, SPNS3, OXSR1, MKLN1, CYB5R3, ALDH1A1, ELL, DDIT4, CEP152, MYO9B, PNMA2, SOS1, CADM2, GNAT3,
FGD4, MAMDC2, MPZL1, CDC42SE2, TNK2, ALK, ZFAND2A, AP1B1, SPRR2F, MAP4K3, HBEGF, COMTD1, MAP7, ASXL2, MAP3K1, PLK2, SLC35B4, SLC12A7, ANO10, MYBPH, PYGB, ASB13, IKZF2, TES, HAS3,
CSF2, SERTAD2, ATP9A, TRPV6, KCTD18, KBTBD3, ZBTB20, PARK7, CYP26B1, SNX27, TUBA3E, WDR74, NPAS2, TNRC18, PRKCH, CDK17, GDE1, CYP1B1, AHCY, AKNAD1, PLAC9, CPT2, MAML2, RHOF, LIPA,
YPEL2, SERP2, GTF2A1, VWA5B1, TNFRSF1B, PRCC, HOMER3, INHBA, MRPL19, SEMA3C, TNFSF8, PSMA6, PRKCE, ANGPTL3, HSDL2, MGST3, MMD, DNAJB12, POMP, CLIP2, MUC2, STXBP2, RBM47, TRPC7, SLC20A1,
TLE1, PPP2R2B, POLD2, TBL1XR1, RIPK4, HEXIM1, AP1S3, CPOX, DLG1, ITGB6, IRS1, GALNT10, SLC1A3, PGLYRP4, SYT16, PRR15, ZDHHC16, PGM1, GCLC, KCNAB1, ERI1, ATP13A3, SRGN, TINAGL1, MCTP2,
PTTG1IP, NOG, PEX13, NKX6-1, BCL2, ZG16B, TPRG1, PACS1, SELPLG, SLC6A6, NFIB, POU5F1B, UBE2T, AQP7, CDK3, CHMP2B, NR2F6, NRCAM, CITED2, ASCC1, C1QTNF1, USP44, IL1RAP, SLC19A3, TEAD1,
MRPL15, NR2F2, ITGA2, GLI3, TFAM, PLEKHA6, GCM1, CRYGN, BIRC7, PBX4, ZNF716, HS6ST1, BICC1, LTV1, ZNRF2, ECT2L, PKNOX1, GADD45B, CWH43, PGS1, AGPAT2, PAG1, IGF2BP3, NAMPT, SOCS6,
PCSK6, FRMD3, RHO, BET1, ZFYVE28, HINT2, SPIN1, PDLIM1, CUX1, SHISA2, SHISA5, MID1, DAB2, ETS1, MESP2, EFR3B, PGRMC2, TOX2, ARID1B, CXCL12, ZNF436, LTBP1, ELOVL6, POP1, DUSP6,
TLE6, FLRT2, INTS1, CALCOCO1, CPA5, GOLPH3, IFRD1, HMHB1, TAOK3, SLC39A10, CHMP4B, MPHOSPH8, DUSP4, RPAIN, ABTB2, CAPRIN2, ANKRD2, SOX6, ROPN1L, PTPRM, ZNF782, MLKL, PXDN, EPAS1, CDYL,
COQ4, RIPK2, PTGES, ELN, ARAP2, TBC1D9, FHL1, DNAH17, ELF3, MRPL3, ADAM19, BCAR3, KRT7, PPP1CB, FYN, VCX2, CCNH, DDB2, AP3S2, TSLP, CNTNAP4, B3GNT3, ANGPTL4, BATF, GPRIN3,
FBXL17, MAOA, CDH1, RBM24, RFTN2, TRIO, RBM23, ITGAV, GOLT1A, NCOA2, LGALS9, AP2A1, NSMCE2, SLC4A5, NT5C1B, ANKIB1, PBX1, TMCO6, MBLAC1, FABP4, FBN1, CHD9, TNFSF18, SERINC5, IFNGR2,
HSPA5, SASH1, ATXN7L1, UQCRHL, TGFA, SLC45A4, FBXO28, MYLK, SFTPB, PHLPP1, ACTL7B, NKD2, UAP1, DYNLL2, HECTD1, PODN, TRIM7, WSB1, CCDC112, ITGB3, ELAVL2, MAST4, IGFBP3, PLXNA2, DPM2,
SH3TC2, FOXL2, PLEKHA1, HDGFL1, MEF2A, EEPD1, PPP3CA, BASP1, HSF2BP, HKDC1, AFAP1, GREB1L, OSR1, RETSAT, FOXJ1, TGM2, THRB, ZHX2, MGST2, DUS4L, FBXO31, HOXC13, NENF, FOXA2, RPS3,
PLA2G6, ITGB5, MEX3A, ZMYND8, VRK3, BCL11B, SH2B2, ABCG2, SIAH1, USP24, QTMAN, NADK, ST6GALNAC2, CHMP5, IFFO2, RAB6B, GPD1L, OTUD7B, SMAD4, PRSS2, OVCH1, ZBTB7B, CYTH3, GSDMC, REN,
RASD2, ADNP, TRIM25, ASIP, RTKN2, DUSP10, P2RX4, FGFBP3, EEIG1, IL12A, AHR, PDGFC, ETFDH, NSUN6, ISYNA1, PGC, RPL31, CD58, PLEKHA7, NACA2, CEACAM6, NFX1, DDX47, GC, DTX4,
HADHB, ALG10B, ARHGAP29, PTPN1, DRC9, PRDX6, NEURL3, AAK1, PDE6A, PPFIBP2, IL1R1, TFAP2C, PDK4, MED13, MAP3K5, CDC42EP4, SYCE1L, SPTLC2, CSNK1G3, PITPNM2, ARHGEF18, ALG10, CCNG1, PREX1, MTUS1,
CD36, AIPL1, GRHL3, DMXL2, RHOBTB3, CDK1, CDH18, CD247, HACE1, IFIT1B, HINT3, LIF, ANKRD22, PRMT8, DYNC1H1, CHAC1, BCL2L1, PHF20, OSTF1, CNN3, MED15, SERPINE1, AK2, ZNF217, PDCD6,
GATA6, AREG, REEP3, SALL1, XPA, CASD1, UACA, HDGF, PDE8A, ZNF367, KIF3C, LYZL1, ITGA6, ADAMTS14, ZNF341, SMYD3, ACAA1, ACOX3, PSG3, TANC1, ROR1, ERCC4, FSCN1, MAN1A1, SMAD6,
CAPNS1, DYRK2, AAMP, DGKZ, USP53, HAS2, TLR9, NDUFS5, SIN3B, HK2, TRAPPC9, LETM2, CXADR, ARRB1, SDC4, SEMA3E, PTPRR, RNF213, ELOVL7, TRIM55, PTK6, WWTR1, LDLRAP1, FGD3, TBC1D2,
FOXQ1, LIPG, TSC22D2, MIER3, SHH, SALL4, ZNF488, HADHA, CEP250, CDKN1A, BRWD1, EEF1A1, LONRF3, ACIN1, RPA3, FABP6, BTBD16, SPP2, SULT1C4, PIRT, EEF2K, ACO1, PDK1, TSEN2, AUH,
HPGD, ANKRD9, BIRC3, STX16, FARP2, FLAD1, TRPM6, UBE2V1, NUDT12, WEE1, KCNK5, MYL12A, ARFGAP3, RBMS1, MYPN, SMAD7, OCLN, ULK4, ADARB2, FSCB, PTTG2, FBLN1, DHRS9, SUN1, GCNT4,
NR2C1, AFAP1L2, KLHL8, TMEM130, DPY19L2, FHOD3, GBA3, EPS8, SLC4A9, GCSH, FH, TPTE, NUDT4, CDV3, FBXO46, TMCC3, LDLRAD1, RARRES1, DUSP16, ZFP36L2, ABCC3, DKK1, QKI, FAM50B, TRAK1,
MAL, SPAG17, LRRN3, KIFC3, PNPLA8, EPHB6, SLC46A2, GTF2I, HEG1, BHLHE40, COQ5, TRAF4, AIMP1, NID1, ALOX5AP, KCNS2, COL12A1, SSR3, MCHR1, SORBS1

Gene list: PPAR 26484153 Chip-Seq NCI-H1993 Human
Study: PMID:26484153
